Set: Eye_CT2_Bipolar Cell
Species: Homo sapiens
Database: Harmonizome dataset HuBMAP ASCT+B Augmented with RNA-seq Coexpression
Set type: cell type
Association: gene-cell type associations from curated genetic association studies
Measurement: association by various assays and literature curation

Genes (8):
VSX1 GRIK1 PRKCA OTX2 CABP5 GRM6 TRPM1 VSX2
